xylosyltransferase activity
Homo sapiens, Harmonizome dataset GO Molecular Function Annotations 2015

Catalysis of the transfer of a xylosyl group to an acceptor molecule, typically another carbohydrate or a lipid. (Gene Ontology, GO_0042285)

Link: http://amigo.geneontology.org/amigo/term/GO:0042285
Set type: molecular function

Genes (7):
GXYLT1, GXYLT2, LARGE1, LARGE2, POGLUT1, XYLT1, XYLT2
